DrugBank Drug Targets
Organism: Homo sapiens
Source: Harmonizome
Sets of proteins targeted by drugs by manual literature curation

## (3aS,4R,9bR)-2,2-difluoro-4-(4-hydroxyphenyl)-6-(methoxymethyl)-1,2,3,3a,4,9b-hexahydrocyclopenta[c]chromen-8-ol
Genes: ESR2

## Z-Pro-Prolinal
Genes: PREP

## 1-[(2,6-difluorophenyl)sulfonyl]-4-(2,3-dihydro-1,4-benzodioxin-6-ylsulfonyl)piperazine
Genes: PKM

## OGX-427
Genes: HSPB1

## 1-METHYL-5-(2-PHENOXYMETHYL-PYRROLIDINE-1-SULFONYL)-1H-INDOLE-2,3-DIONE
A sulfonamide that has formula C20H20N2O5S. (Chemical Entities of Biological Interest Ontology, CHEBI_44274)
Genes: CASP3

## 6-methoxy-9-methyl[1,3]dioxolo[4,5-h]quinolin-8(9H)-one
Genes: NQO2

## (Aminooxy)Acetic Acid
Genes: AGXT

## 3,8-DIBROMO-7-HYDROXY-4-METHYL-2H-CHROMEN-2-ONE
Genes: CSNK2A1

## 1-(3-O-Phosphono-Beta-L-Arabinofuranosyl)Pyrimidine-2,4(1h,3h)-Dione
Genes: RNASE1

## (3Z)-1-[(6-fluoro-4H-1,3-benzodioxin-8-yl)methyl]-4-[(E)-2-phenylethenyl]-1H-indole-2,3-dione 3-oxime
Genes: MAPK10

## 1-Azepan-1-Yl-2-Phenyl-2-(4-Thioxo-1,4-Dihydro-Pyrazolo[3,4-D]Pyrimidin-5-Yl)Ethanone Adduct
An azepane that has formula C40H44N12O15P2S. (Chemical Entities of Biological Interest Ontology, CHEBI_45941)
Genes: HSD17B10

## S-3-(4-FLUOROPHENOXY)-2-HYDROXY-2-METHYL-N-[4-NITRO-3-(TRIFLUOROMETHYL)PHENYL]PROPANAMIDE
Genes: AR

## 2-(2-Hydroxy-Phenyl)-3h-Benzoimidazole-5-Carboxamidine
Genes: PRSS1

## 2,6-Diamino-(S)-9-[2-(Phosphonomethoxy)Propyl]Purine
Genes: PNP

## 7-HYDROXY-4-METHYL-3-(2-HYDROXY-ETHYL)COUMARIN
Genes: PFN1

## Acarbose Derived Hexasaccharide
Genes: AMY2A

## D-phenylalanyl-N-(3-methylbenzyl)-L-prolinamide
Genes: F2

## Phosphoaminophosphonic Acid Guanylate Ester
Genes: RAB8B

## N-Propyl-Tartramic Acid
Genes: ACP3

## Uric Acid
An oxopurine that is the final oxidation product of purine metabolism. (Chemical Entities of Biological Interest Ontology, CHEBI_27226)
Genes: PYGL, SLC22A6, SLC22A8, SLC2A9

## 6-(4-Difluoromethoxy-3-Methoxy-Phenyl)-2h-Pyridazin-3-One
Genes: PDE4D

## 3,4-Dihydro-5-Methyl-Isoquinolinone
An isoquinoline that has formula C10H11NO. (Chemical Entities of Biological Interest Ontology, CHEBI_41928)
Genes: PARP1

## 3-Phenyl-1,2-Propandiol
Genes: REN

## N1,N2-ETHYLENE-2-METHYLAMINO-4,5,6,7-TETRABROMO-BENZIMIDAZOLE
Genes: CSNK2A1

## 1-(CYCLOHEXYLAMINO)-3-(6-METHYL-3,4-DIHYDRO-1H-CARBAZOL-9(2H)-YL)PROPAN-2-OL
Genes: NMT2

## (R)-3-BROMO-2-HYDROXY-2-METHYL-N-[4-NITRO-3-(TRIFLUOROMETHYL)PHENYL]PROPANAMIDE
Genes: AR

## 4-BROMO-2-FLUORO-N-[(4E)-6-METHOXY-7-[(1-METHYLPIPERIDIN-4-YL)METHOXY]QUINAZOLIN-4(1H)-YLIDENE]ANILINE
Genes: RET

## Cis-[4,5-Bis-(4-Chlorophenyl)-2-(2-Isopropoxy-4-Methoxyphenyl)-4,5-Dihyd Roimidazol-1-Yl]-Piperazin-1-Yl-Methanone
Genes: MDM2

## (3,4,5-Trihydroxy-6-Hydroxymethyl-Tetrahydro-Pyran-2-Yl)-Phosphoramidic Acid Dimethyl Ester
Genes: PYGM

## Trichlormethiazide
Genes: ATP1A1, CA1, CA2, CA4, SLC12A1, TPMT

